# Neurodevelopmental Disorder with Seizures and Speech and Walking Impairment

Organism: Rattus norvegicus
Source: Rat Genome Database disease ontology annotations
Evidence codes: ISO sequence orthology

An autosomal recessive disorder with onset in infancy. Patients show global developmental delay, particularly of speech acquisition, as well as walking difficulties due to hypotonia, hypertonia, spasticity, or poor coordination. Other features include seizures, mild dysmorphic features, and variable short stature.

Genes annotated directly (1):
- Dhps (deoxyhypusine synthase): ISO from OMIM; ISO from ClinVar PMID:25741868

Identifier: DOID:9000463
Synonyms: DHPS-RELATED CONDITION; NEDSSWI
Parent terms: is a epilepsy; is a Gait Ataxia; is a Neurodevelopmental Disorders; is a Language Development Disorders
